Phenotype: renal glomerulus hypertrophy
Species: Rattus norvegicus
Database: Rat Genome Database, Mammalian Phenotype annotations
Description: increase in the bulk size of the capillary loops of the kidney that normally function as a filtration unit, due to cell enlargement
Identifier: MP:0011294
Synonyms: hypertrophic glomerular capillaries; hypertrophic renal glomeruli; renal glomerular hypertrophy
Parent terms: is a abnormal renal glomerulus morphology

Genes whose perturbation gives this phenotype (1):
- Lepr (leptin receptor): PMID:30278832
